Disease: Myopathies, Nemaline
Species: Homo sapiens
Database: DisGeNET, all sources
UMLS: C0206157
Class: Disease or Syndrome

Score 0.3 or more (9):
- NEB (nebulin)
- TNNT1 (troponin T1, slow skeletal type)
- TPM3 (tropomyosin 3)
- ACTA1 (actin alpha 1, skeletal muscle)
- TPM2 (tropomyosin 2)
- KLHL41 (kelch like family member 41)
- NEFL (neurofilament light chain)
- SRPK3 (SRSF protein kinase 3)
- KLHL9 (kelch like family member 9)

Score 0.1 to 0.3 (13):
- CHKB (choline kinase beta)
- FKTN (fukutin)
- ITGA7 (integrin subunit alpha 7)
- LMNA (lamin A/C)
- LARGE1 (LARGE xylosyl- and glucuronyltransferase 1)
- POMT1 (protein O-mannosyltransferase 1)
- B4GAT1 (beta-1,4-glucuronyltransferase 1)
- POMGNT1 (protein O-linked mannose N-acetylglucosaminyltransferase 1 (beta 1,2-))
- FKRP (fukutin related protein)
- CFL2 (cofilin 2)
- ACTB (actin beta)
- TPM1 (tropomyosin 1)
- RIF1 (replication timing regulatory factor 1)

Score below 0.1, mostly text-mined (25):
KLHL40, RYR1, LMOD3, KBTBD13, ACTC1, MSTN, HTC2, CUL3, ACHE, ACTA2, ACTN1, DES, EMD, HK1, MYH7, NRAP, TNNT3, UCP3, MYOT, GJB6, EIF3K, MCOLN1, MYPN, MYO18B, C16orf82
